# NEDD4L

Organism: Homo sapiens
Source: Harmonizome dataset Hub Proteins Protein-Protein Interactions
Set type: hub protein
Association: protein-hub protein associations from aggregated protein-protein interaction data
Measurement: association by data aggregation

neural precursor cell expressed, developmentally down-regulated 4-like, E3 ubiquitin protein ligase. This gene encodes a member of the Nedd4 family of HECT domain E3 ubiquitin ligases. HECT domain E3 ubiquitin ligases transfer ubiquitin from E2 ubiquitin-conjugating enzymes to protein substrates, thus targeting specific proteins for lysosomal degradation. The encoded protein mediates the ubiquitination of multiple target substrates and plays a critical role in epithelial sodium transport by regulating the cell surface expression of the epithelial sodium channel, ENaC. Single nucleotide polymorphisms in this gene may be associated with essential hypertension. Alternatively spliced transcript variants encoding multiple isoforms have been observed for this gene. [provided by RefSeq, Mar 2012] (NCBI Entrez Gene Database, 23327)

Genes (50):
- ADH1B (alcohol dehydrogenase 1B (class I), beta polypeptide)
- AMD1 (adenosylmethionine decarboxylase 1)
- ARFGEF1 (ARF guanine nucleotide exchange factor 1)
- ARFGEF2 (ARF guanine nucleotide exchange factor 2)
- ART5 (ADP-ribosyltransferase 5)
- ASCL3 (achaete-scute family bHLH transcription factor 3)
- CDC14A (cell division cycle 14A)
- CYTH1 (cytohesin 1)
- DHX16 (DEAH-box helicase 16)
- DUS1L (dihydrouridine synthase 1 like)
- EARS2 (glutamyl-tRNA synthetase 2, mitochondrial)
- ELP2 (elongator acetyltransferase complex subunit 2)
- ENO2 (enolase 2)
- IDI1 (isopentenyl-diphosphate delta isomerase 1)
- KAT2A (lysine acetyltransferase 2A)
- NAP1L3 (nucleosome assembly protein 1 like 3)
- NEDD4L (NEDD4 like E3 ubiquitin protein ligase)
- NEDD8 (NEDD8 ubiquitin like modifier)
- NEDD9 (neural precursor cell expressed, developmentally down-regulated 9)
- NOB1 (NIN1 (RPN12) binding protein 1 homolog)
- NPR1 (natriuretic peptide receptor 1)
- NR1D1 (nuclear receptor subfamily 1 group D member 1)
- PADI1 (peptidyl arginine deiminase 1)
- PCK1 (phosphoenolpyruvate carboxykinase 1)
- PFKFB3 (6-phosphofructo-2-kinase/fructose-2,6-biphosphatase 3)
- POLR2A (RNA polymerase II subunit A)
- POLR2B (RNA polymerase II subunit B)
- POLR2C (RNA polymerase II subunit C)
- POLR2E (RNA polymerase II, I and III subunit E)
- POLR2G (RNA polymerase II subunit G)
- POLR2H (RNA polymerase II, I and III subunit H)
- POLR2J (RNA polymerase II subunit J)
- POLR2L (RNA polymerase II, I and III subunit L)
- POLR3K (RNA polymerase III subunit K)
- PRDM9 (PR/SET domain 9)
- PTBP3 (polypyrimidine tract binding protein 3)
- PYDC1 (pyrin domain containing 1)
- RIMS4 (regulating synaptic membrane exocytosis 4)
- SLC17A1 (solute carrier family 17 member 1)
- SNX8 (sorting nexin 8)
- SOX9 (SRY-box transcription factor 9)
- SUPT4H1 (SPT4 homolog, DSIF elongation factor subunit)
- SUPT5H (SPT5 homolog, DSIF elongation factor subunit)
- TMEM50A (transmembrane protein 50A)
- TNK2 (tyrosine kinase non receptor 2)
- UBE2D1 (ubiquitin conjugating enzyme E2 D1)
- UBE2J1 (ubiquitin conjugating enzyme E2 J1)
- UBE2V2 (ubiquitin conjugating enzyme E2 V2)
- WDHD1 (WD repeat and HMG-box DNA binding protein 1)
- WDR4 (WDR4 tRNA N7-guanosine methyltransferase non-catalytic subunit)

Link: http://www.ncbi.nlm.nih.gov/gene/23327
